microRNA set: GO0001818 negative regulation of cytokine production
Species: Mus musculus
Database: miEAA, miRWalk GO mature

microRNAs (4):
mmu-miR-181a-5p, mmu-miR-27a-3p, mmu-miR-466l-3p, mmu-miR-9-5p
